Organism: Bos taurus
Source: Gene Ontology annotations
Aspect: biological process
Evidence codes: IBA biological aspect of ancestor; IDA direct assay; IEA electronic annotation

Genes annotated directly (7):
- BSP3 (binder of sperm 3): involved in, IDA PMID:10456833; IEA
- APOA1 (apolipoprotein A1): involved in, IEA; IBA
- APOA4 (apolipoprotein A4): involved in, IBA; IEA
- APOE (apolipoprotein E): involved in, IBA; IEA
- SPNS1 (SPNS lysolipid transporter 1, lysophospholipid): involved in, IBA
- BSP1 (binder of sperm 1): involved in, IDA PMID:10456833; IEA
- BSP5 (binder of sperm 5): involved in, IDA PMID:10456833; IEA

Genes annotated directly: involved in, IEA (8):
APOA2, ABCG1, LOC100299268, ABCA7, ELSPBP1, ABCA1, ABCA12, LOC100847317

GO term: phospholipid efflux
The directed movement of a phospholipid out of a cell or organelle.
Identifier: GO:0033700
Synonyms: phospholipid export
Parent terms: is a phospholipid transport
